PPM1M (Homo sapiens): relations recorded in curated interaction databases

PPM1M interacts with AATK (IntAct/BioGRID) [PMID 28065597]; AHR (BioGRID) [PMID 33961781]; ANAPC1 (BioGRID) [PMID 33961781]; APEX1 (BioGRID) [PMID 28986522]; BBS1 (BioGRID) [PMID 33961781]; BCAS3 (BioGRID) [PMID 33961781]; BCAS4 (BioGRID) [PMID 33961781]; CCT2 (BioGRID) [PMID 33961781]; CCT4 (BioGRID) [PMID 33961781]; CCT6A (BioGRID) [PMID 33961781]; CCT7 (BioGRID) [PMID 33961781]; CCT8 (BioGRID) [PMID 33961781]; CDC37 (IntAct/BioGRID) [PMID 28330616]; CDK6 (BioGRID) [PMID 33961781]; CDK7 (BioGRID) [PMID 33961781]; EIF2A (BioGRID) [PMID 33961781]; ERBB3 (IntAct/BioGRID) [PMID 28065597]; GAK (BioGRID) [PMID 33961781]; GTF3C5 (BioGRID) [PMID 33961781]; HERC1 (BioGRID) [PMID 33961781]; HPS3 (BioGRID) [PMID 33961781]; HSPA2 (BioGRID) [PMID 33961781]; HSPA8 (BioGRID) [PMID 33961781]; IFT122 (BioGRID) [PMID 33961781]; IFT140 (BioGRID) [PMID 33961781].
PPM1M interacts with KCMF1 (BioGRID) [PMID 33961781]; LLGL1 (BioGRID) [PMID 33961781]; LRBA (BioGRID) [PMID 33961781]; OTOA (BioGRID) [PMID 33961781]; PER1 (BioGRID) [PMID 33961781]; PEX6 (BioGRID) [PMID 33961781]; PPM1J (IntAct/BioGRID) [PMID 27880917]; RAB10 (IntAct) [PMID 31663853]; RIC8B (BioGRID) [PMID 33961781]; RPL23 (BioGRID) [PMID 33961781]; SBF1 (BioGRID) [PMID 33961781]; SETX (BioGRID) [PMID 33961781]; STIP1 (IntAct/BioGRID) [PMID 28330616]; TANGO6 (BioGRID) [PMID 33961781]; TBC1D2B (BioGRID) [PMID 33961781]; TBP (BioGRID) [PMID 33961781]; TCAF1 (BioGRID) [PMID 33961781]; TCP1 (BioGRID) [PMID 33961781]; TCP11L1 (BioGRID) [PMID 33961781]; TPM4 (IntAct/BioGRID) [PMID 28330616]; TTF2 (BioGRID) [PMID 33961781]; TUBA1A (BioGRID) [PMID 33961781]; TUBB1 (BioGRID) [PMID 33961781]; UBR4 (BioGRID) [PMID 33961781]; VEGFB (BioGRID) [PMID 33961781].
PPM1M interacts with VPS33A (BioGRID) [PMID 33961781]; WDR6 (BioGRID) [PMID 33961781]; ZNG1A (BioGRID) [PMID 33961781]; ZYG11B (IntAct/BioGRID) [PMID 27880917, 33961781].